microRNA set: WDR1
Species: Homo sapiens
Database: miEAA, NPInter mature

microRNAs (101):
hsa-miR-376b-3p hsa-miR-9-3p hsa-miR-141-3p hsa-miR-34c-5p hsa-miR-484 hsa-miR-218-1-3p hsa-miR-302a-3p hsa-miR-449a hsa-miR-518e-3p hsa-miR-548n hsa-miR-513b-5p hsa-miR-551b-3p hsa-miR-130b-3p hsa-miR-30a-3p hsa-miR-498-5p hsa-miR-4315 hsa-miR-518f-3p hsa-miR-138-2-3p hsa-miR-3145-3p hsa-miR-449b-3p hsa-miR-301b-3p hsa-miR-6504-3p hsa-miR-1252-5p hsa-miR-888-3p hsa-miR-527
hsa-miR-519a-3p hsa-miR-130a-3p hsa-miR-182-3p hsa-miR-510-5p hsa-miR-548x-3p hsa-miR-330-3p hsa-miR-19b-1-5p hsa-miR-548f-3p hsa-miR-301a-3p hsa-miR-615-3p hsa-miR-3153 hsa-miR-376a-3p hsa-miR-518d-3p hsa-miR-452-3p hsa-miR-19a-3p hsa-miR-200a-3p hsa-miR-320a-3p hsa-miR-4273 hsa-miR-199a-3p hsa-miR-30c-1-3p hsa-miR-4429 hsa-miR-520g-3p hsa-miR-548b-3p hsa-miR-548g-3p hsa-miR-493-5p
hsa-miR-455-3p hsa-miR-1226-3p hsa-miR-548a-3p hsa-miR-193b-3p hsa-miR-150-3p hsa-miR-30e-3p hsa-miR-454-3p hsa-miR-3155a hsa-miR-494-3p hsa-miR-96-3p hsa-miR-944 hsa-miR-518c-3p hsa-miR-323a-3p hsa-miR-764 hsa-miR-1197 hsa-miR-548l hsa-miR-125b-2-3p hsa-miR-548e-3p hsa-miR-3064-3p hsa-miR-3157-5p hsa-miR-3133 hsa-miR-199b-3p hsa-miR-520h hsa-miR-519c-3p hsa-miR-34a-3p
hsa-miR-4311 hsa-miR-626 hsa-miR-188-3p hsa-miR-320d hsa-miR-320b hsa-miR-335-3p hsa-miR-1206 hsa-miR-664a-3p hsa-miR-149-3p hsa-miR-548k hsa-miR-518b hsa-miR-890 hsa-miR-892c-3p hsa-miR-30d-3p hsa-miR-4295 hsa-miR-216b-5p hsa-miR-519b-3p hsa-miR-1250-5p hsa-miR-1266-5p hsa-miR-196a-3p hsa-miR-320c hsa-miR-92a-2-5p hsa-miR-30b-3p hsa-miR-877-3p hsa-miR-521
hsa-miR-518a-3p
